Influenza A virus (A/chicken/Hong Kong/YU562/2001(H5N1)): curated Gene Ontology annotations
Source: UniProt-GOA
Evidence codes: ISS sequence or structural similarity

host cell cytoplasm (cellular component, GO:0030430)
- PB1 (RNA-directed RNA polymerase catalytic subunit): located in, ISS

host cell mitochondrion (cellular component, GO:0033650)
- PB2 (Polymerase basic protein 2): located in, ISS

host cell nucleus (cellular component, GO:0042025)
- PB1: located in, ISS
- PB2: located in, ISS
